Compound: triamcinolone
Species: Homo sapiens
Database: DSigDB
Evidence: text mining of abstracts

Genes named with it (7):
- OPTN (optineurin): PMID 22476517, 24553409, 21480283, 23889803, 21782151
- RHO (rhodopsin): PMID 20130442, 20053392, 20180131, 20160463, 22969279, 22111945
- PPARG (peroxisome proliferator activated receptor gamma): PMID 20540378, 20423681, 20019360, 22633904, 23960912, 24880571
- IL6 (interleukin 6): PMID 20098156, 24553409, 23889803, 20019360, 21782151, 21487926
- VEGFA (vascular endothelial growth factor A): PMID 20535227, 20098156, 20576765, 22121831, 22121831, 24573663
- PLXNA2 (plexin A2): PMID 21874345, 22280486, 22890369, 22642142, 23861610, 24876845
- CYREN (cell cycle regulator of NHEJ): PMID 21868236, 22082591, 23479317, 20019067, 24016657
